Organism: Mus musculus
Source: miRecords validated targets

Validated targets (1):
- Bace1 (beta-site APP cleaving enzyme 1): PMID 18986979

microRNA: mmu-miR-298
